Cancer Pain
Homo sapiens, DisGeNET, all sources

UMLS: C0596240
Class: Sign or Symptom

Score 0.1 to 0.3 (2):
CXCR4, OPRM1

Score below 0.1, mostly text-mined (60):
- COMT (catechol-O-methyltransferase)
- TRPV1 (transient receptor potential cation channel subfamily V member 1)
- NGF (nerve growth factor)
- CNR2 (cannabinoid receptor 2)
- CYP2D6 (cytochrome P450 family 2 subfamily D member 6 (gene/pseudogene))
- CYP3A5 (cytochrome P450 family 3 subfamily A member 5)
- EDN1 (endothelin 1)
- EDNRB (endothelin receptor type B)
- F2RL1 (F2R like trypsin receptor 1)
- MAP6 (microtubule associated protein 6)
- OPRK1 (opioid receptor kappa 1)
- SIGMAR1 (sigma receptor chaperone 1)
- ASIC1 (acid sensing ion channel subunit 1)
- ADM (adrenomedullin)
- CALCA (calcitonin related polypeptide alpha)
- CECR (cat eye syndrome chromosome region)
- CTNNB1 (catenin beta 1)
- CYP3A4 (cytochrome P450 family 3 subfamily A member 4)
- DNMT3A (DNA methyltransferase 3 alpha)
- EDNRA (endothelin receptor type A)
- FAAH (fatty acid amide hydrolase)
- GCH1 (GTP cyclohydrolase 1)
- HOXD13 (homeobox D13)
- IL2 (interleukin 2)
- MMP9 (matrix metallopeptidase 9)
- MOS (MOS proto-oncogene, serine/threonine kinase)
- MT-CO2 (mitochondrially encoded cytochrome c oxidase II)
- PDCD1 (programmed cell death 1)
- ABCB1 (ATP binding cassette subfamily B member 1)
- POMC (proopiomelanocortin)
- MAPK8 (mitogen-activated protein kinase 8)
- PTGS2 (prostaglandin-endoperoxide synthase 2)
- CCL2 (C-C motif chemokine ligand 2)
- CXCL12 (C-X-C motif chemokine ligand 12)
- SNAP25 (synaptosome associated protein 25)
- SRY (sex determining region Y)
- TLR4 (toll like receptor 4)
- TMPRSS2 (transmembrane serine protease 2)
- TNF (tumor necrosis factor)
- TWIST1 (twist family bHLH transcription factor 1)
- VDAC1 (voltage dependent anion channel 1)
- WAS (WASP actin nucleation promoting factor)
- SOCS3 (suppressor of cytokine signaling 3)
- MGLL (monoglyceride lipase)
- SYNPO (synaptopodin)
- TMEM97 (transmembrane protein 97)
- ANO1 (anoctamin 1)
- P2RY12 (purinergic receptor P2Y12)
- GSDMD (gasdermin D)
- IL33 (interleukin 33)
- TCPT (thrombocytopenia, Paris-Trousseau type)
- DDX53 (DEAD-box helicase 53)
- KCNK18 (potassium two pore domain channel subfamily K member 18)
- MIR144 (microRNA 144)
- MIR215 (microRNA 215)
- MIR34C (microRNA 34c)
- MIR423 (microRNA 423)
- MIR363 (microRNA 363)
- MIR451A (microRNA 451a)
- MTCO2P12 (MT-CO2 pseudogene 12)
